ephrin receptor binding
Caenorhabditis elegans, Gene Ontology annotations

Binding to an ephrin receptor.

Identifier: GO:0046875
Synonyms: Eph receptor binding
Parent terms: is a signaling receptor binding
Aspect: molecular function
Evidence codes: IBA biological aspect of ancestor; IPI physical interaction

Genes annotated directly (4):
- efn-2 (Ephrin RBD domain-containing protein): enables, IBA
- efn-3 (Ephrin RBD domain-containing protein): enables, IBA
- efn-4 (Ephrin-4): enables, IBA
- vpr-1 (Major sperm protein): enables, IPI with vab-1 PMID:18555774
